axon development (GO:0061564)
Caenorhabditis elegans, WormEnrichr library GO Biological Process 2018

Set type: genes annotated to a Gene Ontology biological process

Genes (29):
cdk-5, cebp-1, ced-10, cnd-1, dlk-1, epi-1, fkh-9, fln-1, ina-1, lim-6, lin-11, mab-20, mig-10, mkk-4, mlk-1, mup-2, plx-2, pmk-3, sad-1, spon-1, svh-1, svh-2, ten-1, tph-1, ttx-3,
unc-34, unc-51, unc-76, vab-1
